PMC3177043__F2
Homo sapiens, Harmonizome dataset PFOCR Pathway Figure Associations 2023

Different pathways of myostatin signalling (Pathway Figure Optical Character Recognition, )

Study: PMC3177043
Link: https://pfocr.wikipathways.org/figures/PMC3177043__F2.html
Set type: pathway

Genes (8):
- SMAD7 (SMAD family member 7)
- IGF1 (insulin like growth factor 1)
- GSK3B (glycogen synthase kinase 3 beta)
- MTOR (mechanistic target of rapamycin kinase)
- SMAD2 (SMAD family member 2)
- SMAD6 (SMAD family member 6)
- LTBP3 (latent transforming growth factor beta binding protein 3)
- SMAD4 (SMAD family member 4)
